Organism: Homo sapiens
Source: miEAA, miRBase Seed family mature

microRNAs (1):
hsa-miR-521

microRNA set: ACGCACU
